Organism: Rattus norvegicus
Source: Rat Genome Database disease ontology annotations
Evidence codes: ISO sequence orthology

Genes annotated directly (1):
- Pold1 (DNA polymerase delta 1, catalytic subunit): ISO from OMIM; ISO from ClinVar PMID:19282447

Disease: immunodeficiency 120
A combined T cell and B cell immunodeficiency that is characterized by the onset of recurrent upper and lower respiratory tract infections in early childhood and that has material basis in homozygous or compound heterozygous mutation in the POLD1 gene on chromosome 19q13.
Identifier: DOID:0061086
Parent terms: is a autosomal recessive disease; is a combined T cell and B cell immunodeficiency
